Organism: Homo sapiens
Source: Enrichr library GTEx Tissues V8 2023
Set type: genes expressed above or below average in a tissue or tissue sample
Resource: https://gtexportal.org/home/

Up-regulated or higher (100):
- FCRL2 (Fc receptor like 2)
- HYAL1 (hyaluronidase 1)
- OR5AK2 (olfactory receptor family 5 subfamily AK member 2)
- CCM2L (CCM2 like scaffold protein)
- VCAM1 (vascular cell adhesion molecule 1)
- NR5A1 (nuclear receptor subfamily 5 group A member 1)
- LTB (lymphotoxin beta)
- PDLIM2 (PDZ and LIM domain 2)
- HLA-F (major histocompatibility complex, class I, F)
- P2RY6 (pyrimidinergic receptor P2Y6)
- CD1D (CD1d molecule)
- GDPD5 (glycerophosphodiester phosphodiesterase domain containing 5)
- LILRA4 (leukocyte immunoglobulin like receptor A4)
- CARD16 (caspase recruitment domain family member 16)
- EMID1 (EMI domain containing 1)
- P2RX5 (purinergic receptor P2X 5)
- GDPD2 (glycerophosphodiester phosphodiesterase domain containing 2)
- HYAL2 (hyaluronidase 2)
- CD8A (CD8 subunit alpha)
- P3H2 (prolyl 3-hydroxylase 2)
- UNC93B1 (unc-93B1 regulator of TLR signaling)
- C1QC (complement C1q C chain)
- APLNR (apelin receptor)
- PARVG (parvin gamma)
- IL10RA (interleukin 10 receptor subunit alpha)
- FASLG (Fas ligand)
- FCRL1 (Fc receptor like 1)
- CD163L1 (CD163 molecule like 1)
- SIGLEC12 (sialic acid binding Ig like lectin 12)
- PPIAL4C (peptidylprolyl isomerase A like 4C)
- CD52 (CD52 molecule)
- PCDH12 (protocadherin 12)
- STAB1 (stabilin 1)
- CXCL13 (C-X-C motif chemokine ligand 13)
- TMC8 (transmembrane channel like 8)
- CNR2 (cannabinoid receptor 2)
- GRAP (GRB2 related adaptor protein)
- CD4 (CD4 molecule)
- GIMAP1 (GTPase, IMAP family member 1)
- BANK1 (B cell scaffold protein with ankyrin repeats 1)
- ABI3 (ABI family member 3)
- PSTPIP2 (proline-serine-threonine phosphatase interacting protein 2)
- FHOD1 (formin homology 2 domain containing 1)
- RENBP (renin binding protein)
- CCL24 (C-C motif chemokine ligand 24)
- S100Z (S100 calcium binding protein Z)
- TRAPPC3L (trafficking protein particle complex subunit 3L)
- ANXA2R (annexin A2 receptor)
- CCL14 (C-C motif chemokine ligand 14)
- SCN11A (sodium voltage-gated channel alpha subunit 11)
- ACKR5 (atypical chemokine receptor 5)
- FGD2 (FYVE, RhoGEF and PH domain containing 2)
- ITGAD (integrin subunit alpha D)
- CD5L (CD5 molecule like)
- UBASH3A (ubiquitin associated and SH3 domain containing A)
- KLRK1 (killer cell lectin like receptor K1)
- CDCP2 (CUB domain containing protein 2)
- FCRL3 (Fc receptor like 3)
- CSF1R (colony stimulating factor 1 receptor)
- CR2 (complement C3d receptor 2)
- TTC24 (tetratricopeptide repeat domain 24)
- KAZALD1 (Kazal type serine peptidase inhibitor domain 1)
- SP140L (SP140 like nuclear body protein)
- SPIC (Spi-C transcription factor)
- HOMER3 (homer scaffold protein 3)
- LRTM1 (leucine rich repeat transmembrane protein 1)
- HLA-DOB (major histocompatibility complex, class II, DO beta)
- CD1C (CD1c molecule)
- NLRC3 (NLR family CARD domain containing 3)
- GAB3 (GRB2 associated binding protein 3)
- HMOX1 (heme oxygenase 1)
- ARHGAP4 (Rho GTPase activating protein 4)
- GSDMD (gasdermin D)
- BTN3A3 (butyrophilin subfamily 3 member A3)
- CARD9 (caspase recruitment domain family member 9)
- CABP4 (calcium binding protein 4)
- MPEG1 (macrophage expressed 1)
- CD180 (CD180 molecule)
- STAB2 (stabilin 2)
- NPY1R (neuropeptide Y receptor Y1)
- CD19 (CD19 molecule)
- PLCB2 (phospholipase C beta 2)
- C1QB (complement C1q B chain)
- FES (FES proto-oncogene, tyrosine kinase)
- NOS3 (nitric oxide synthase 3)
- CD79B (CD79b molecule)
- MS4A7 (membrane spanning 4-domains A7)
- EXOC3L1 (exocyst complex component 3 like 1)
- NOX5 (NADPH oxidase 5)
- CXCR5 (C-X-C motif chemokine receptor 5)
- PDE6G (phosphodiesterase 6G)
- FCMR (Fc mu receptor)
- C1QA (complement C1q A chain)
- CD72 (CD72 molecule)
- IL24 (interleukin 24)
- TLX1 (T cell leukemia homeobox 1)
- CXCR6 (C-X-C motif chemokine receptor 6)
- AIF1 (allograft inflammatory factor 1)
- PPM1N (protein phosphatase, Mg2+/Mn2+ dependent 1N (putative))
- SLC9A5 (solute carrier family 9 member A5)

Gene list: Spleen Male 20-29
